Unequal leg length (acquired)
Homo sapiens, Enrichr library PheWeb 2019

Set type: genes mapped to variants associated with a trait
Resource: http://pheweb.sph.umich.edu/

Genes (21):
CMPK2, COL4A2, DCC, GRK7, IGFBP7, MXRA5, OR10A4, OR10A5, OR2AG1, OR2D2, OR6A2, PCED1B, PRKG1, RP11-89N17.1, RPAP3, RPL17, TGFBR3, TLE4, TMEM218, ZNF33B, ZNF519
